V6L.papp
Caenorhabditis elegans, Alliance of Genome Resources curated wild-type expression

post-embryonic cell of pedigree V6L.papp

Identifier: WBbt:0007491
Parent terms: is a post-embryonic cell

Genes expressed here (1):
- lin-42 (PAS domain-containing protein;Period protein homolog lin-42): (Nematoda Life Stage, in situ reporter) PMID:10550049
